# CTCF GM10266 HG19

Organism: Homo sapiens
Source: ChEA3, ENCODE ChIP-seq library
Content: genes bound by the factor in one ENCODE ChIP-seq experiment

Putative targets (1817):
AAAS, AADAT, AAMP, AANAT, AARS2, ABCA15P, ABCA17P, ABCB7, ABCC10, ABCD2, ABCD4, ABHD1, ABHD12, ABHD14B, ABHD17A, ABHD8, ABLIM3, ABR, ACAD10, ACAP1, ACAT1, ACBD6, ACCS, ACKR3, ACP2,
ACSL1, ACSL3, ACTL8, ACTR3B, ACTR3C, ADAM17, ADAM19, ADAM22, ADAM32, ADAMTSL5, ADAP1, ADCK5, ADD2, ADGRG3, ADORA2B, ADPRS, ADSS2, AEN, AFF1, AGFG1, AHCY, AHI1, AHI1-DT, AKAP1, AKAP17A,
AKAP5, AKAP7, AKT2, ALCAM, ALDH5A1, ALDH6A1, ALDH7A1, ALG10, ALG13, ALG5, ALG6, ALKBH2, ALKBH5, ALMS1P1, ALOXE3, AMFR, AMIGO3, ANK3, ANKFY1, ANKRD10, ANKRD13D, ANKRD18DP, ANKRD2, ANKRD20A11P, ANKRD31,
ANKRD36, ANKRD46, ANKRD52, ANKRD6, ANKRD63, ANKS6, ANO3, ANO6, ANP32B, ANTKMT, ANXA2P2, ANXA7, AP2A2, AP2M1, AP4E1, APBA3, APBB1, API5, APOBEC3F, APOL2, AQP3, AQR, ARAP2, ARB2A, ARF4,
ARF6, ARFGAP2, ARG2, ARHGAP11A, ARHGAP20, ARHGAP4, ARHGDIA, ARIH2, ARL4A, ARL8B, ARMC5, ARPC3, ARPP19, ARSA, ARSG, ARSK, ARV1, ARVCF, ASAP3, ASB8, ASCC3, ASF1A, ATAD1, ATAD2B, ATG16L1,
ATG16L2, ATG4A, ATN1, ATP2B3, ATP5ME, ATP6V0B, ATP6V1G2, ATPAF1, AXIN1, AZI2, B3GALNT1, B3GALT6, B3GLCT, B4GALNT1, B4GALT1, B4GALT3, BACH2, BAHD1, BAK1, BARX2, BATF2, BAZ1B, BBS5, BCAR3, BCAS4,
BCAT2, BCL2L1, BCL2L13, BCO2, BCRP2, BDH2, BECN1, BEND3, BICDL3P, BICRA, BIRC2, BIRC3, BLOC1S5, BLOC1S5-TXNDC5, BLTP3A, BNIP1, BNIP3L, BOLA3, BOLA3-DT, BOLL, BORCS5, BPGM, BRAP, BRF1, BRIX1,
BSCL2, BTBD1, BTBD18, BTBD6, BUD13, C1QL4, C1R, C1RL, C1S, C2CD4A, C5AR1, CAB39, CAB39L, CACNB3, CACNG7, CAD, CADM1, CALB2, CALCOCO2, CALCRL, CALHM2, CALM1, CALR3, CAMK2D, CAMK4,
CAMLG, CAPN1, CAPN5, CAPZA2, CARM1, CARS2, CASK, CASP3, CASP7, CATSPERD, CAV1, CBLN2, CBR4, CBS, CC2D1B, CCBE1, CCDC13, CCDC144CP, CCDC149, CCDC163, CCDC59, CCDC6, CCDC69, CCDC7, CCDC77,
CCDC83, CCDC88A, CCL23, CCM2, CCND1, CCNK, CCZ1, CCZ1B, CD1D, CD24, CD274, CD80, CD82, CDC25B, CDC27, CDC42BPG, CDC42SE1, CDC45, CDC73, CDCA8, CDK17, CDKL5, CDKN2A, CDKN2B-AS1, CDKN2D,
CDS2, CEBPA, CELF1, CENPBD1P, CENPV, CEP104, CEP120, CEP192, CEP57L1, CES3, CETN4P, CFAP251, CFAP58, CGB1, CGB2, CHAC1, CHAC2, CHCHD5, CHD1L, CHD9, CHEK2, CHGB, CHMP5, CHMP6, CHRFAM7A,
CHST7, CIAO3, CIB2, CILK1, CLDN1, CLDN6, CLGN, CLINT1, CLIP1, CLMN, CLOCK, CLTB, CLU, CLUHP3, CLUL1, CLYBL, CMTR2, CNIH1, CNNM3, CNOT7, CNOT8, COBLL1, COCH, COG8, COIL,
COL19A1, COL6A4P1, COL8A2, COMMD8, COMTD1, COPS7B, COQ10A, COQ10B, COQ2, COX6C, CPEB3, CPNE2, CPNE4, CPSF1, CR2, CRACR2A, CRBN, CREB1, CREB3, CREB3L4, CREBBP, CREG2, CREM, CRLF3, CRYBB2P1,
CSDE1, CSK, CSNK1G1, CSNK1G2, CSPG4P1Y, CSPP1, CSRNP2, CSRP1, CT45A1, CT45A3, CT45A5, CT62, CTAG2, CTNNA2, CTPS1, CTR9, CUEDC2, CUX1, CXXC5, CYB561D1, CYP7B1, CYRIB, DAZAP2, DBNDD1, DCAF17,
DCAF5, DCLRE1B, DCTN1, DDAH2, DDHD2, DDOST, DDX11L10, DDX3Y, DDX46, DDX47, DDX50, DDX6, DECR1, DECR2, DEF6, DEF8, DENND3, DENND4B, DENND5A, DENND6B, DET1, DFFB, DGAT1, DGAT2, DGCR6,
DHFR, DHRS11, DHRS13, DHRS7, DIP2B, DISP3, DNAAF1, DNAAF11, DNAJC11, DNAJC25, DNAJC25-GNG10, DNAJC5, DNASE2, DNM1, DNMT3A, DNMT3B, DOC2GP, DOCK3, DOCK9, DOK1, DOK3, DOP1A, DPEP3, DPH6, DPP8,
DPY19L1, DRC2, DRG2, DTD1, DUSP10, DUSP11, DUSP12, DUSP2, DUSP4, DYNC1I1, DYNLL1, DYNLT2B, DYNLT3, DYNLT5, E2F4, EARS2, ECD, ECE2, ECHDC2, ECI1, EDAR, EEA1, EEF1A2, EEF1AKMT2, EEF2KMT,
EFHD1, EFHD2, EHD1, EHD2, EHD3, EID2, EID2B, EIF1AX, EIF2AK2, EIF2B4, EIF2D, EIF2S2, EIF3C, EIF3G, EIF4A3, EIF4E2, EIF4EBP3, ELAC1, ELAVL4, ELL, ELMO1, ELOVL7, EMC3, EMC9, EME2,
EML1, EML5, ENDOD1, ENDOG, ENOSF1, ENPP4, ENTPD4, EOMES, EP300, EP400, EPDR1, EPHB1, EPN2, EPRS1, ERCC4, ERCC5, ERI1, ERICH6, ERLIN2, ERMN, ERMP1, ERO1A, ERO1B, ESAM, ESR1,
EXD1, EXD3, EXOC6B, EXOG, EXOSC6, EXPH5, EXT2, EXTL3, EZR, F2R, F5, FABP5, FADS1, FAF2, FAHD2B, FAM110B, FAM124A, FAM131C, FAM133B, FAM149B1, FAM161B, FAM162A, FAM171A2, FAM171B, FAM199X,
FAM201A, FAM215A, FAM225A, FAM225B, FAM27C, FAM3C, FAM43A, FAM50B, FAM53B, FAM66A, FAM66B, FAM66C, FAM66D, FAM66E, FAM76A, FAM78B, FAM86B2, FAM86C2P, FAM86DP, FAM86EP, FAM8A1, FANCA, FANCI, FARSA, FASN,
FBXL8, FBXL9P, FBXO34, FBXO4, FBXO42, FBXO43, FBXO46, FBXO6, FBXO7, FBXW5, FCHO2, FCHSD1, FCSK, FERMT3, FGD6, FGF9, FGFBP2, FHIP2A, FHIP2B, FHIT, FIBP, FIGNL1, FITM2, FKBP1A, FKBP1A-SDCBP2,
FLNA, FLNB, FLOT2, FLRT3, FMNL2, FNDC1, FNIP2, FNTB, FOXA3, FOXK1, FOXM1, FOXN3, FOXO1, FRG1, FRMD4B, FRMD6-AS1, FRY, FSCN1, FTO, FTSJ3, FUNDC2, FUT4, FXR1, FXR2, FYN,
FZD3, FZD4, GAB1, GALNT10, GALNT12, GALNT14, GALNT4, GALT, GAMT, GAPVD1, GAS2L1, GATA6, GATAD1, GBA1, GCHFR, GDE1, GDF15, GDPD1, GEM, GEMIN4, GEMIN7, GET4, GFI1, GFM1, GGA2,
GGACT, GGCX, GGT7, GHITM, GHR, GJA3, GJC3, GLG1, GLTP, GLUD2, GMPS, GNAS-AS1, GNB1L, GNPDA1, GNPDA2, GOSR1, GOT2, GPCPD1, GPER1, GPKOW, GPM6A, GPR160, GPR176, GPRC5A, GPRC5B,
GPSM2, GRAMD1C, GRIK4, GRIN2C, GRK4, GRPR, GSE1, GSTA4, GSTM4, GSTP1, GSTZ1, GTF2H2, GTF2H2B, GTF2H2C, GTF2IRD2, GTF2IRD2B, GTPBP10, GTPBP4, GTSE1, GUCY1B1, GUK1, GUSBP1, GUSBP2, GUSBP4, GXYLT2,
GYG1, GYS1, H1-1, H3C2, H4C11, H4C4, HAAO, HABP4, HACL1, HACL2, HADHA, HADHB, HAUS5, HAUS6, HAUS7, HBQ1, HCG11, HCG25, HDAC2, HDDC3, HEATR5A, HEBP2, HECTD2, HECW2, HES6,
HEXIM2, HIBCH, HIC1, HIF1AN, HINT1, HLA-L, HLCS, HM13, HMGB3P1, HMGN3, HMOX1, HMOX2, HMSD, HMX2, HNRNPK, HNRNPU, HNRNPUL1, HOMER1, HOMER3, HOOK2, HP, HPD, HPDL, HPS6, HS1BP3,
HSBP1L1, HSD17B6, HSD3B7, HSDL2, HSF2BP, HSPA2, HSPA4L, HSPE1, HSPE1-MOB4, HSPH1, HTR1E, HTT-AS, HYCC2, IBA57, IDH3G, IER2, IER5L, IFFO1, IFI27L2, IFI35, IFITM2, IFITM3, IFT38, IFT46, IFT74,
IGBP1, IGDCC4, IGFBP4, IL10RA, IL15RA, IL1RAPL2, IL2RG, IL6R, IL6ST, ILK, IMPDH2, INKA2, INO80D, INPP5D, INPP5F, INSYN2B, INTS3, IPO7, IQCB1, IQGAP2, IRAG1-AS1, IRAK1, IRAK2, IRAK4, IRF1,
IRF2BP1, IRF9, ISM1, ISOC1, ITGA1, ITGA10, ITGB3, ITGB4, ITM2C, ITPK1, ITPRID2, ITPRIPL2, JADE1, JADE3, JAK2, JDP2, JPT2, JPX, JRK, JUND, KAT2B, KAT5, KAT6B, KATNA1, KBTBD2,
KCNAB2, KCNC1, KCNJ11, KCNJ6, KCNQ1, KCNT1, KCTD12, KCTD17, KCTD18, KCTD19, KDELR1, KDM3B, KHDC4, KIAA0232, KIAA1191, KIF20B, KIF21A, KIF2A, KIF5A, KIF9, KIFC3, KITLG, KIZ, KL, KLF8,
KLHDC2, KLHDC9, KLHL18, KLHL27, KRI1, KRTAP2-2, KRTAP2-4, KRTAP4-12, KRTCAP2, KYAT1, KYNU, LAMTOR5, LANCL1, LDB1, LIMS1, LIN7B, LINC00240, LINC00254, LITAF, LIX1, LMBR1L, LMBRD1, LMNB2, LOH12CR2, LPAR1,
LPCAT4, LPGAT1, LPIN1, LPIN3, LRIF1, LRIG3, LRRC20, LRRC36, LRRC41, LRRC59, LRRC71, LRRC8A, LRRC8C, LRRK2, LRRTM3, LRWD1, LSM11, LTBP2, LTBP3, LUC7L2, LUZP1, LXN, LYAR, MAGED1, MALL,
MAN1A1, MAN2A1, MAP1LC3C, MAP3K1, MAP3K15, MAP3K20, MAP4K2, MAP4K5, MAPK1IP1L, MAPK8IP3, MAPT, MARCHF3, MARVELD2, MAST1, MAST3, MAT2B, MAU2, MBD2, MCFD2, MCIDAS, MCM3AP-AS1, MDFIC, MDM2, MDP1, MEAF6,
MECR, MED12L, MED17, MED26, MELTF, MELTF-AS1, MEST, METAP1, METTL2A, METTL2B, MFAP3L, MFHAS1, MFSD6L, MGAT4B, MICAL1, MICAL3, MICALL1, MICU3, MIEN1, MIF4GD, MIGA1, MIMS1, MINDY2, MIPEP, MIR100HG,
MIR1281, MIR130A, MIR1322, MIR148A, MIR150, MIR155HG, MIR197, MIR22, MIR222, MIR2277, MIR22HG, MIR3185, MIR3188, MIR3196, MIR31HG, MIR330, MIR3939, MIR4322, MIR4515, MIR4697, MIR4787, MIR636, MIR663A, MIR718, MIS18BP1,
MKNK2, MLLT11, MLNR, MMAA, MMP10, MMP17, MND1, MNMIP1, MOAP1, MOB1B, MOB2, MOB3A, MOB3B, MORF4L2, MPPED2, MREG, MRM1, MRPL12, MRPL23, MRPL34, MRPL35, MRPL38, MRPL39, MRPL58, MRPS2,
MRPS33, MRPS34, MRRF, MS4A15, MT1DP, MTCH2, MTDH, MTHFD1L, MTIF2, MTMR3, MTMR6, MTMR9, MUS81, MVB12B, MYC, MYCBP, MYH10, MYH7B, MYL12B, MYL6, MYO18A, MYO19, MYO9A, N4BP1, N4BP2,
NAA20, NAAA, NABP2, NAE1, NANP, NAPB, NAPRT, NAT10, NBEA, NBEAL2, NBN, NCAPH2, NCBP2, NCEH1, NCKAP1, NCOA3, NCOA4, NCOA5, NCOR1, NDC1, NDFIP1, NDRG3, NDST2, NDST3, NDUFA7,
NDUFAB1, NDUFAF3, NDUFAF4, NDUFB10, NDUFB11, NDUFB7, NDUFV1, NDUFV3, NECAB3, NECAP2, NEDD4, NEK5, NELFA, NELFB, NETO2, NEURL2, NF2, NFKBIA, NFKBIB, NFKBIL1, NFS1, NFU1, NGFR, NHEJ1, NID1,
NIM1K, NIP7, NIPAL2, NIPSNAP2, NIT2, NKIRAS1, NLE1, NLGN3, NLRX1, NMT2, NMU, NMUR1, NOB1, NOC4L, NOD1, NOL7, NOL9, NOM1, NOMO3, NOP10, NOXA1, NPHP4, NPL, NPM2, NPPC,
NPR1, NR2C1, NR2F1-AS1, NRBP1, NRF1, NRG2, NRTN, NSMCE4A, NSUN5P1, NSUN5P2, NT5DC3, NTHL1, NUDT16L1, NUDT17, NUDT18, NUDT22, NUDT4, NUDT4B, NUP43, NUS1, OAF, OAS3, OCIAD2, OCRL, ODAD1,
OGFRL1, OMA1, OR2L13, OR5H14, OR5H15, OSBPL3, OSBPL6, OSBPL7, OSGEPL1, OST4, OSTF1, OTUD3, OTUD4, OVCA2, OXCT2, OXTR, P2RY2, P4HA1, P4HTM, PACC1, PAH, PAICS, PAIP2, PAK1, PAK6,
PALM3, PAN3-AS1, PAQR9, PARD6A, PARL, PARP1, PBLD, PCBD2, PCCB, PCDH15, PCDHA2, PCDHA4, PCDHB10, PCDHB12, PCDHB13, PCDHB5, PCDHB7, PCDHGA11, PCDHGA12, PCDHGA2, PCDHGB7, PCGF5, PCGF6, PCID2, PCMTD2,
PCNA, PCNX1, PCP4, PDCD11, PDCL3, PDE3B, PDE4A, PDK2, PDK3, PDLIM1, PDRG1, PDS5A, PDS5B, PDSS2, PDZD9, PELI2, PFKFB3, PGGT1B, PHAX, PHC3, PHF24, PHF7, PHLDA3, PIGC, PIGF,
PIGH, PIGO, PIGW, PIK3IP1, PILRB, PIN1, PINK1, PIP5K1C, PIR, PISD, PITX3, PKN2, PKP4, PLEKHA8P1, PLEKHJ1, PLK3, PLOD3, PLPP6, PLXNB3, PMPCB, PNMA6A, PNMA6B, PNMT, PNPLA4, POFUT1,
POGK, POGLUT3, POLDIP3, POLE2, POLE3, POLH, POLR1F, POLR2C, POLR2H, POLR2J, POLR2J2, POLR2J3, POLR2J4, POLR3B, POM121, POMT2, POU2F1, PPA2, PPAT, PPIF, PPIL6, PPIP5K1, PPM1F, PPP1CA, PPP1CB,
PPP1R14A, PPP1R37, PPP1R3D, PPP1R7, PPP2CB, PPP3CA, PPP6C, PPT1, PRAME, PRCP, PRDM1, PRDM4, PRDX4, PRDX5, PRDX6, PRELID1, PRICKLE3, PRKAG1, PRKAG2, PRKCE, PRKCG, PRKCQ, PRNT, PRORSD1P, PRPF18,
PRPF40B, PRR16, PRR23C, PRR7, PRSS21, PRSS50, PRTFDC1, PSMA1, PSMC3IP, PSMD10, PSMD8, PTGER1, PTGS2, PTK2, PTP4A2, PTPN1, PTPN13, PTPN9, PTPRE, PTPRK, PTPRM, PTPRU, PTTG1, PUDP, PUF60,
PUS7L, PWWP2A, PXDC1, PXK, PXYLP1, QDPR, R3HCC1, RAB11A, RAB11FIP2, RAB12, RAB14, RAB21, RAB24, RAB30, RAB3A, RAB6A, RAB8A, RABGGTA, RAD1, RAD51D, RADIL, RAI14, RALGAPA1, RANBP9, RAPGEF3,
RAPH1, RARS1, RASGEF1C, RASGRP1, RBBP6, RBM17, RBM34, RBM45, RBM47, RBM48, RBM8A, RBPJ, RCAN2, RCC2, RCHY1, RDX, REEP5, RERE, RERG, RETREG2, REXO2, RFT1, RFXAP, RGPD6, RGPD8,
RGS9, RHBDD2, RHOC, RHOT1, RHOT2, RIMBP3B, RIMS1, RINT1, RMDN1, RMDN3, RNF123, RNF138P1, RNF141, RNF144A, RNF146, RNF2, RNF216, RNF216P1, RNF39, RNF6, RNLS, RNU11, ROMO1, ROR1, RP9P,
RPGR, RPIA, RPL11, RPL22L1, RPL23AP82, RPL26L1, RPL36, RPL36A, RPL36A-HNRNPH2, RPL38, RPL39L, RPL5, RPLP0, RPP14, RPP40, RPS15, RPS17, RPS20, RPS4X, RRP1, RRP1B, RRP8, RRS1, RSAD1, RSBN1L,
RSF1, RSPH1, RSPH3, RUBCN, RUFY2, RUFY4, RUSC2, RWDD3, RWDD4, S1PR4, SACK1H, SAE1, SARAF, SASH3, SBDS, SCAF8, SCAMP1, SCAP, SCARA5, SCG2, SCML2, SCN2A, SCN3A, SCO1, SCO2,
SCRN2, SDC1, SDF2L1, SDHAP3, SEC14L1, SEC31A, SEC62, SELENOT, SELENOV, SELL, SELPLG, SEMA6A, SEPTIN2, SEPTIN9, SERPINB9P1, SERTAD2, SESN1, SETD1A, SF1, SF3A3, SFRP4, SGCE, SGPL1, SGPP1, SGSM3,
SH3BGRL3, SH3GLB1, SH3KBP1, SH3PXD2A, SH3RF1, SHB, SIRT1, SIRT4, SLC12A8, SLC14A2, SLC16A1, SLC16A14, SLC16A9, SLC17A9, SLC19A1, SLC19A2, SLC1A4, SLC25A10, SLC25A15, SLC25A22, SLC25A36, SLC25A37, SLC25A38, SLC25A4, SLC25A48,
SLC25A5, SLC25A5-AS1, SLC25A51, SLC25A6, SLC26A6, SLC27A2, SLC27A4, SLC29A3, SLC2A11, SLC2A8, SLC31A2, SLC35B2, SLC35B4, SLC35G2, SLC36A1, SLC37A2, SLC44A3, SLC48A1, SLC4A8, SLC5A5, SLC8A3, SLC9A4, SLC9A5, SLTM, SMAGP,
SMARCC2, SMARCD1, SMCP, SMIM10L2B, SMPD2, SMPD4, SMYD3, SNAI1, SNAR-B1, SNAR-B2, SNCB, SNHG11, SNHG20, SNHG7, SNORA15, SNORA17A, SNORD103B, SNORD111B, SNORD124, SNORD32A, SNRNP40, SNRPD1, SNX10, SNX11, SNX13,
SNX14, SNX18, SNX19, SOAT1, SOCS2, SOCS4, SORL1, SOS1, SPANXD, SPAST, SPATA31C1, SPECC1, SPECC1L, SPEF2, SPG11, SPIN2B, SPINK2, SPOCK1, SPPL3, SPR, SPRY4, SPRYD4, SRF, SRGAP3, SRRM3,
SRSF3, SRSF4, SRSF9, SSBP3, SSRP1, ST3GAL5, STAG1, STAM2, STARD3, STARD7, STEAP1, STEAP1B, STEAP2, STIP1, STOML1, STRBP, STRIP2, STX11, STX16, STX16-NPEPL1, STX17, STX8, STXBP3, STYK1, SULF2,
SUMF2, SV2B, SYCE3, SYN3, SYNE2, SYNGR1, SYPL1, TAB1, TADA1, TAF12, TAF15, TAF1A, TAF1B, TAF1C, TAF1D, TAFA2, TAGLN2, TAMM41, TARS2, TBC1D10B, TBC1D14, TBC1D2B, TBC1D9B, TBCA, TBPL2,
TBX1, TBX21, TCHP, TCL1A, TCP11L1, TCTN3, TDRKH, TEN1, TEN1-CDK3, TENT5C, TEX22, TEX261, TFIP11, THAP2, THAP3, THAP6, THEM5, THUMPD1, THYN1, TIGD4, TIMCC, TIMM8B, TIMP2, TIPARP-AS1, TIPRL,
TK1, TLCD1, TLCD5, TLL2, TLR1, TLR10, TLR2, TLR5, TLR6, TM2D3, TM7SF3, TMBIM1, TMBIM4, TMC5, TMC7, TMED1, TMED3, TMED8, TMEM106C, TMEM11, TMEM150A, TMEM164, TMEM179B, TMEM18, TMEM184A,
TMEM205, TMEM208, TMEM219, TMEM223, TMEM242, TMEM255B, TMEM44, TMEM51, TMEM65, TMOD1, TMOD4, TMSB4Y, TMTC4, TMX4, TNFAIP3, TNFRSF10A, TNFRSF12A, TNIK, TOM1L1, TOMM20L, TOMM22, TOMM6, TOMM7, TOR2A, TOX4,
TP53I11, TPD52, TPD52L1, TPGS2, TPPP3, TPST1, TPTE2P1, TRA2B, TRADD, TRAF1, TRAF4, TRAF6, TRAM1, TRAPPC4, TRAPPC5, TRIB3, TRIM33, TRIM59, TRIM61, TRMT2A, TRPC2, TRPC4AP, TRPT1, TSC2, TSC22D3,
TSEN54, TSFM, TSLIG3C, TSPAN5, TSSK3, TTC13, TTC33, TTC39A, TTC5, TTC7B, TTLL4, TTPAL, TTTY1B, TTYH1, TUBBP5, TUBGCP5, TUBGCP6, TUG1, TWF1, TWSG1, TXNRD1, TYRO3, TYSND1, UBA6-DT, UBAC1,
UBE2O, UBE2Z, UBE3D, UBFD1, UBL7, UBQLN4, UBR7, UCHL5, UCK2, ULK2, ULK3, ULK4P3, UQCRC1, UQCRH, USE1, USP15, USP2, USP20, USP25, USP28, USP38, USP42, USP45, USP51, USPL1,
UTP25, UXS1, VASP, VCF1, VCX3B, VPS13D, VPS25, VPS36, VPS37A, VPS37D, VPS4A, VPS8, VSTM4, VTI1A, WARS2, WASH5P, WASHC5, WDFY1, WDFY2, WDHD1, WDR18, WDR41, WDR70, WFDC10A, WIF1,
WNK1, WNT1, WNT5A, WRAP73, WRNIP1, WWC3, WWP1, XKR8, XRN2, XTBD1, XYLB, YDJC, YKT6, YME1L1, YPEL2, YTHDC2, YWHAH, ZBBX, ZBTB33, ZBTB49, ZC3H10, ZC3H12D, ZC3H13, ZC3H14, ZC3H7A,
ZC3H7B, ZC4H2, ZCCHC18, ZCCHC4, ZCCHC9, ZDHHC15, ZDHHC18, ZDHHC2, ZDHHC3, ZDHHC5, ZDHHC6, ZDHHC7, ZFAS1, ZFX, ZKSCAN5, ZKSCAN8, ZMYM3, ZNF10, ZNF114, ZNF148, ZNF197, ZNF212, ZNF219, ZNF232, ZNF234,
ZNF266, ZNF268, ZNF280C, ZNF282, ZNF3, ZNF326, ZNF341, ZNF354B, ZNF398, ZNF425, ZNF488, ZNF544, ZNF554, ZNF555, ZNF582, ZNF589, ZNF593, ZNF607, ZNF611, ZNF627, ZNF638, ZNF649, ZNF674, ZNF691, ZNF696,
ZNF697, ZNF746, ZNF76, ZNF761, ZNF767P, ZNF773, ZNF783, ZNF785, ZNF786, ZNF804A, ZNF805, ZNF814, ZNFX1, ZNHIT1, ZNRF2, ZRANB2, ZSCAN12
